Dnaaf5
Mus musculus, miEAA, miRTarBase mature

microRNAs (13):
- mmu-miR-297a-5p
- mmu-miR-466a-5p
- mmu-miR-1198-5p
- mmu-miR-466e-5p
- mmu-miR-466l-5p
- mmu-miR-1187
- mmu-miR-466d-5p
- mmu-miR-466p-5p
- mmu-miR-297c-5p
- mmu-miR-466k
- mmu-miR-297b-5p
- mmu-miR-466i-5p
- mmu-miR-511-3p
